Organism: Rattus norvegicus
Source: Rat Genome Database disease ontology annotations
Evidence codes: ISO sequence orthology

Genes annotated directly (2):
- Notch1 (notch receptor 1): ISO from ClinVar PMID:26893459
- Grcc10 (gene rich cluster, C10 gene): ISO from ClinVar PMID:21937992

Disease: Microphthalmia and Mental Deficiency
Identifier: DOID:9005173
Synonyms: colobomatous microphthalmia; microphthalmos, severe mental retardation, and spastic cerebral palsy; Pinsky DiGeorge Harley syndrome
Parent terms: is a intellectual disability; is a microphthalmia; is a microcephaly; is a coloboma; is a Metabolic Brain Diseases, Inborn; is a Corneal Opacity
